Gene set: Yaba monkey tumor virus 142R
Species: Homo sapiens
Database: Enrichr library Virus-Host PPI P-HIPSTer 2020
Set type: human proteins that interact, or are predicted to interact, with a virus or viral protein
Resource: http://phipster.org/

Genes (357):
A8MQB9, A8MYG8, ABL1, ABL2, ACVR1, ACVR1B, ACVRL1, ADRB2, AKT1, AKT3, ALK, ANKEF1, ANKLE1, ANKMY2, ANKRD10, ANKRD20A5P, ANKRD22, ANKRD26P1, ANKRD31, ANKRD34A, ANKRD34B, ANKRD35, ANKRD36B, ANKRD36C, ANKRD37,
ANKRD49, ANKRD63, ANKRD66, ANKRD9, ANKS4B, APP, ARAF, ARRB2, ASB10, ASB18, ASB4, ASB7, ASB8, ASB9, ASZ1, ATP1B1, ATXN7, AURKA, AXL, BAG3, BARD1, BLK, BMPR2, BMX, BRAF,
BRCA1, BRSK1, BTK, C1QBP, CAB39, CALM1, CAMK2A, CAMKK1, CAMKK2, CCNA1, CCNA2, CCNB1, CCND1, CCNE1, CCNG1, CCNP, CCNT1, CCNYL1, CCNYL2, CD8A, CDK1, CDK11A, CDK11B, CDK2, CDK4,
CDK5, CDK5R1, CDK5R2, CDK8, CDK9, CDKN2A, CHEK1, CHUK, CNTD1, COBL, COPS5, CSF1R, CSK, CSNK1A1, CSNK1A1L, CSNK1D, CSNK1E, CSNK1G1, CSNK1G2, CSNK1G3, CSNK2A1, CSNK2A2, CSNK2A3, CTDP1, CTNNB1,
CUL3, DAPK1, DCLK1, DDR1, DUSP10, DYRK1A, DYRK1B, EGFR, EIF2AK2, EIF4A3, ELAVL1, EP300, EPHA10, EPHA2, EPHA3, EPHA4, EPHA5, EPHA6, EPHA7, EPHA8, EPHB1, EPHB2, EPHB3, EPHB6, EPS15,
ERBB2, ERBB3, ERBB4, ESPN, ESR1, EZR, FES, FGFR1, FGFR2, FGR, FKBP10, FKBP11, FKBP1A, FKBP1B, FKBP4, FLT4, FN1, FRK, FYN, GAB2, GABPB1, GIT2, GRB2, GRK2, GRK5,
GSK3A, GSK3B, GTF2B, HDAC1, HGS, HIPK1, HIPK3, HSP90AA1, HSP90AB1, HSPA4, HSPA8, IBTK, IGF1R, IKBKB, ILK, INSR, IRAK1, IRAK3, IRS1, IRS4, ITGA4, ITK, JAK1, JAK2, JAK3,
KANK4, KDR, KIDINS220, KIT, LATS1, LATS2, LCK, LILRB1, LIMK1, LMTK3, LRRK1, LRRK2, LYN, MACF1, MAK, MAP2K3, MAP2K5, MAP2K7, MAP3K1, MAP3K10, MAP3K11, MAP3K2, MAP3K3, MAP3K4, MAP3K5,
MAP3K7, MAP3K8, MAP4K1, MAP4K4, MAPK1, MAPK11, MAPK14, MAPK3, MAPK6, MAPK8IP1, MAPK8IP3, MAPKAPK2, MAPKAPK5, MARCKS, MARK2, MARK4, MAST1, MAST4, MATK, MEF2A, MELK, MET, MINK1, MKNK1, MKNK2,
MMS19, MSN, MUSK, MYC, MYH9, MYLK3, MYLK4, NDUFA9, NEK10, NEK6, NEK8, NFKB2, NFKBID, NFKBIZ, NOTCH1, NPM1, NRK, NTRK1, NUAK1, NUDT12, OSBPL1A, PAK1, PAK2, PAK3, PAK4,
PDGFRA, PDGFRB, PDPK1, PDPK2P, PFAS, PHKG1, PHKG2, PIM1, PKM, PKN1, PKN3, PLK1, PLK3, PLS3, PNCK, POTEA, POTEB, POTEI, POTEJ, POTEM, PPFIA4, PPP1R12A, PPP1R16A, PPP1R27, PRKAA1,
PRKACA, PRKACB, PRKAR1B, PRKAR2A, PRKCA, PRKCB, PRKCD, PRKCG, PRKCH, PRKCI, PRKCQ, PRKX, PRKY, PSKH1, PSMD4, PTK2, PTK2B, PTK7, PTPN7, RAD23B, RAF1, REPS1, RET, RIPK1, RIPK2,
ROCK1, ROS1, RPL23A, RPL27A, RPS6KA1, RPS6KA4, RPS6KB1, SHANK3, SIK3, SIRT1, SQSTM1, SRC, SRMS, SSH2, STAT1, STAT3, STK11, STK25, STK3, STK33, STK4, SUMO2, SYK, TAOK1, TAP2,
TARS1, TEC, TEK, TERF1, TEX14, TGFBR1, TGFBR2, TNIK, TNK1, TP53, TRIB3, TRIM28, TRPA1, TRPC4, TRPC5, TSSK2, TTBK1, TTN, TXK, TYK2, UBC, UBD, UIMC1, ULK2, ULK4,
USH1G, VCAM1, VCP, VRK2, YWHAE, YWHAZ, ZDHHC17
